Organism: Homo sapiens
Source: miEAA, NPInter mature

microRNAs (11):
- hsa-miR-618
- hsa-miR-298
- hsa-miR-3133
- hsa-miR-593-3p
- hsa-miR-548s
- hsa-miR-494-3p
- hsa-miR-598-3p
- hsa-miR-186-3p
- hsa-miR-146a-3p
- hsa-miR-148a-3p
- hsa-miR-485-3p

microRNA set: RRS1
